GO Biological Process Annotations 2015
Organism: Homo sapiens
Source: Harmonizome

## male germ cell proliferation
The multiplication or reproduction of male germ cells, resulting in the expansion of a cell population. (Gene Ontology, GO_0002176)
Genes: DMRT1, EIF2S2

## cellular response to nitrogen dioxide
Any process that results in a change in state or activity of a cell (in terms of movement, secretion, enzyme production, gene expression, etc.) as a result of a nitrogen dioxide (NO2) stimulus. (Gene Ontology, GO_0035714)
Genes: TNFSF4

## maintenance of organ identity
The process in which the identity of an organ is maintained. Identity is considered to be the aggregate of characteristics by which a structure is recognized. (Gene Ontology, GO_0048496)
Genes: ADGRV1, IQCB1, NPHP3, PKP2, USH2A

## adp biosynthetic process
The chemical reactions and pathways resulting in the formation of ADP, adenosine 5'-diphosphate. (Gene Ontology, GO_0006172)
Genes: AK1, AK2, AK3, AK5

## lysophospholipid transport
The directed movement of phospholipids into, out of or within a cell, or between cells, by means of some agent such as a transporter or pore. A lysophospholipid is a phospholipid that lacks one of its fatty acyl chains; it is an intermediate formed during digestion of dietary and biliary phospholipids. (Gene Ontology, GO_0051977)
Genes: PLA2G10

## cellular response to camptothecin
Any process that results in a change in state or activity of a cell (in terms of movement, secretion, enzyme production, gene expression, etc.) as a result of a camptothecin stimulus. (Gene Ontology, GO_0072757)
Genes: BLM, RAD51, SPIDR

## detection of monosaccharide stimulus
The series of events in which a stimulus from a monosaccharide is received and converted into a molecular signal. (Gene Ontology, GO_0034287)
Genes: GCK, NKX6-1, PDX1

## peptidyl-lysine demalonylation
The process of removing a malonyl group (CO-CH2-CO) from an malonylated lysine residue in a peptide or protein. (Gene Ontology, GO_0036047)
Genes: SIRT5

## trna 3'-trailer cleavage
Cleavage of the 3'-end of the pre-tRNA as part of the process of generating the mature 3'-end of the tRNA; may involve endonucleolytic or exonucleolytic cleavage, or both. (Gene Ontology, GO_0042779)
Genes: ELAC1, ELAC2

## metanephric nephron tubule formation
The developmental process pertaining to the initial formation of a metanephric nephron tubule from unspecified parts. A metanephric nephron tubule is an epithelial tube that is part of a nephron in the metanephros. (Gene Ontology, GO_0072289)
Genes: PAX2, PAX8, SOX8, SOX9

## lamellipodium morphogenesis
A process that is carried out at the cellular level and in which the structure of a lamellipodium is organized. (Gene Ontology, GO_0072673)
Genes: ABI1, MYO9B, SNX1, SNX2, WASF2

## interleukin-7-mediated signaling pathway
A series of molecular signals initiated by the binding of interleukin-7 to a receptor on the surface of a cell, and ending with regulation of a downstream cellular process, e.g. transcription. (Gene Ontology, GO_0038111)
Genes: IL2RG, IL7R

## disaccharide biosynthetic process
The chemical reactions and pathways resulting in the formation of disaccharides, sugars composed of two monosaccharide units. (Gene Ontology, GO_0046351)
Genes: B4GALT1, LALBA

## phosphatidylserine biosynthetic process
The chemical reactions and pathways resulting in the formation of phosphatidylserines, any of a class of glycerophospholipids in which the phosphatidyl group is esterified to the hydroxyl group of L-serine. (Gene Ontology, GO_0006659)
Genes: PLSCR1, PTDSS1, PTDSS2, SLC27A1

## fasciculation of motor neuron axon
The collection of motor neuron axons into a bundle of rods, known as a fascicle. (Gene Ontology, GO_0097156)
Genes: EPHA3, EPHA4

## female meiosis i
The cell cycle process in which the first meiotic division occurs in the female germline. (Gene Ontology, GO_0007144)
Genes: CDC25B, MEIOB, MLH3, TRIP13

## blood vessel endothelial cell differentiation
The process in which a relatively unspecialized cell acquires specialized features of a blood vessel endothelial cell, a thin flattened cell that lines the inside surfaces of blood vessels. (Gene Ontology, GO_0060837)
Genes: CCM2, HEY1, HEY2, NOTCH1, TMEM100

## neuroblast differentiation
The process in which a relatively unspecialized cell acquires specialized features of a neuroblast. There are at least four stages through which the pluripotent cells of epiblast or blastula become neuroblasts. (Gene Ontology, GO_0014016)
Genes: BCHE, SIX3

## lymphocyte migration into lymphoid organs
The movement of a lymphocyte within the lymphatic system into lymphoid organs such as lymph nodes, spleen or Peyer's patches, and its subsequent positioning within defined functional compartments such as sites of cell activation by antigen. (Gene Ontology, GO_0097021)
Genes: ARTN, CCR7, RET

## beta-alanine biosynthetic process
The chemical reactions and pathways resulting in the formation of beta-alanine (3-aminopropanoic acid), an achiral amino acid and an isomer of alanine. It occurs free (e.g. in brain) and in combination (e.g. in pantothenate) but it is not a constituent of proteins. (Gene Ontology, GO_0019483)
Genes: DPYD, UPB1

## metanephric tubule formation
The developmental process pertaining to the initial formation of a metanephric tubule. (Gene Ontology, GO_0072174)
Genes: PAX2, PAX8, SOX8, SOX9, WNT4, WNT9B

## patched ligand maturation
The posttranslational modification of members of the Hedgehog family of signaling proteins in order for Hedgehog to exert its biological activity. These modifications include cleavage of its signal sequence, autocatalytic protein cleavage and the attachment of sterol groups. (Gene Ontology, GO_0007225)
Genes: DISP1

## response to trichostatin a
Any process that results in a change in state or activity of a cell or an organism (in terms of movement, secretion, enzyme production, gene expression, etc.) as a result of a trichostatin A stimulus. (Gene Ontology, GO_0035983)
Genes: MEF2C

## notochord regression
The developmental process in which the stucture of the notochord is destroyed in an embryo. (Gene Ontology, GO_0060032)
Genes: GLI1, GLI2

## sialic acid transport
The directed movement of sialic acid into, out of or within a cell, or between cells, by means of some agent such as a transporter or pore. (Gene Ontology, GO_0015739)
Genes: SLC17A5

## plasma lipoprotein particle oxidation
The modification of a lipoprotein by oxidation of one or more amino acids or the lipid group, occurring in the blood plasma. (Gene Ontology, GO_0034441)
Genes: PLA2G7

## negative regulation of gamma-aminobutyric acid secretion
Any process that stops, prevents, or reduces the frequency, rate or extent of the regulated release of gamma-aminobutyric acid. (Gene Ontology, GO_0014053)
Genes: HRH3, HTR6

## farnesyl diphosphate biosynthetic process
The chemical reactions and pathways resulting in the formation of farnesyl diphosphate. (Gene Ontology, GO_0045337)
Genes: FDPS, GGPS1

## t-helper 17 cell differentiation
The process in which a relatively unspecialized T cell acquires the specialized features of a T-helper 17 (Th17) cell. A Th17 cell is a CD4-positive, alpha-beta T cell with the phenotype RORgamma-t-positive that produces IL-17. (Gene Ontology, GO_0072539)
Genes: BATF, RORA, RORC

## regulation of ferrochelatase activity
Any process that modulates the frequency, rate or extent of ferrochelatase activity; catalysis of the reaction: protoporphyrin + Fe2+ = protoheme + 2 H+. (Gene Ontology, GO_0010722)
Genes: FXN

